Organism: Mus musculus
Source: miEAA, miRTarBase mature

microRNAs (1):
mmu-miR-122-5p

microRNA set: Tfr2
